GO term: G protein-coupled receptor kinase activity
Species: Drosophila melanogaster
Database: Gene Ontology annotations
Description: Catalysis of the reaction: ATP + G protein-coupled receptor = ADP + G protein-coupled receptor phosphate.
Identifier: GO:0004703
Synonyms: G protein coupled receptor phosphorylating protein kinase activity; G-protein-coupled receptor phosphorylating protein kinase activity; GPCR phosphorylating protein kinase activity
Parent terms: is a protein serine/threonine kinase activity
Child terms with annotated genes: rhodopsin kinase activity (1)
Aspect: molecular function
Evidence codes: IBA biological aspect of ancestor; IEA electronic annotation; IMP mutant phenotype

Genes annotated directly (2):
- Gprk1 (G protein-coupled receptor kinase 1): enables, IEA; IBA
- Gprk2 (G protein-coupled receptor kinase 2): enables, IMP PMID:9217001; IEA
